MP:0000359 abnormal mast cell morphology
Mus musculus, Enrichr library MGI Mammalian Phenotype 2017

Set type: genes associated with a phenotype

Genes (11):
Chst15 Cpa3 Hdc Il5 Ndst2 Pla2g3 Rabgef1 Srgn Stat5a Stat6 Was
